RNA endonuclease activity producing 5'-phosphomonoesters, hydrolytic mechanism
Arabidopsis thaliana, Gene Ontology annotations

Catalysis of the hydrolysis of ester linkages within ribonucleic acids by creating internal breaks to yield 5'-phosphomonoesters.

Identifier: GO:0016891
Synonyms: endoribonuclease activity, producing 5'-phosphomonoesters
Parent terms: is a RNA endonuclease activity; is a hydrolase activity, acting on ester bonds
Child terms with annotated genes: RNA-DNA hybrid ribonuclease activity (62); ribonuclease III activity (12); ribonuclease P activity (5); RNA lariat debranching enzyme activity (1); 3'-tRNA processing endoribonuclease activity (4)
Aspect: molecular function
Evidence codes: IDA direct assay; IEA electronic annotation; IMP mutant phenotype

Genes annotated directly (2):
- AT3G15140 (Polynucleotidyl transferase, ribonuclease H-like superfamily protein): enables, IMP PMID:26257748
- BFN1 (bifunctional nuclease i): enables, IDA PMID:10631260

Genes annotated directly: enables, IEA (5):
- DCL4 (dicer-like 4)
- TRZ3 (tRNAse Z3)
- TRZ4 (tRNAse Z4)
- DCL1 (dicer-like 1)
- DCL2 (dicer-like 2)

Further genes annotated to more specific terms (79):
AT4G19670, AT2G02650, DBR1, AT3G43750, AT4G37510, AT5G43755, AT5G42905, AT5G44470, AT2G16520, AT2G25360, AT1G47497, AT4G09490, AT4G29090, AT5G37560, NFD2, AT1G27220, RTL3, AT3G45580, AT5G19270, AT2G33160, AT5G42965, AT3G45570, AT2G25100, AT3G45480, AT1G66045,
AT5G51080, AT1G10000, AT5G61090, AT1G52990, RTL1, AT3G32130, RTL2, AT2G19610, AT5G65005, AT2G46460, AT1G55140, AT2G25370, CPZ, AT4G09775, AT3G25270, AT5G60250, AT3G23320, AT2G21420, AT1G65750, PRORP2, AT1G27870, AT5G33330, AT1G50160, AT4G03040, POP1,
AT4G03292, AT2G04420, AT1G24090, AT2G34320, AT1G77815, AT3G45460, AT5G38920, AT2G11205, AT5G07640, PRORP1, AT3G43837, AT2G13980, AT3G13740, AT5G60430, AT3G45490, AT2G26135, AT2G26130, PRORP3, AT3G45560, TRZ1, AT3G01410, DCL3, AT3G09510, AT2G06845, AT3G45500,
AT1G04625, AT5G26617, HYL1, AT5G52115
